# IGF1R (insulin like growth factor 1 receptor)

Organism: Homo sapiens
Source: KEA3, Cheng.PPI library
Content: binding partners compiled by Cheng and colleagues

Interacting proteins (66):
AMY2A, ARHGEF12, ARRB1, ARRB2, CAMP, CAV1, CBL, CDH3, CRK, CRKL, CSK, DOK4, DOK5, EEA1, EHD1, ESR1, FFAR2, GIPC1, GNAI1, GNAI2, GRB10, GRB14, IGF1, IGF2, IGFBP3,
INS, INSR, IRS1, IRS2, IRS4, ITGB1, JAK1, JAK2, KL, MAP3K5, MDM2, NEDD4, PIK3R1, PIK3R2, PIK3R3, PRKCD, PRKD1, PTK2, PTPN1, PTPN11, PXN, RACK1, RASA1, RPL11, SCN9A,
SHC1, SLC23A3, SNAP29, SOCS1, SOCS2, SOCS3, SRC, STAT3, SUMO1, TP53, UBA52, VAV3, YWHAB, YWHAE, YWHAG, YWHAZ
